Organism: Caenorhabditis elegans
Source: Alliance of Genome Resources curated wild-type expression

Genes expressed here (1):
- dig-1 (Mesocentin): (Nematoda Life Stage, in situ reporter) PMID:16887823

Structure: SM2R.ap
post-embryonic cell of pedigree SM2R.ap
Identifier: WBbt:0007328
Parent terms: is a post-embryonic cell
